GO term: 'de novo' XMP biosynthetic process
Species: Homo sapiens
Database: Gene Ontology annotations
Description: The chemical reactions and pathways resulting in the formation of XMP, xanthosine monophosphate, from simpler precursors.
Identifier: GO:0097294
Synonyms: 'de novo' XMP anabolism; 'de novo' XMP biosynthesis; 'de novo' XMP formation; 'de novo' XMP synthesis
Parent terms: is a XMP biosynthetic process
Aspect: biological process
Evidence codes: IDA direct assay; IEA electronic annotation; IMP mutant phenotype

Genes annotated directly (4):
- PAICS (phosphoribosylaminoimidazole carboxylase and phosphoribosylaminoimidazolesuccinocarboxamide synthase): acts upstream of or within, IMP PMID:27590927 | involved in, IDA PMID:27590927
- PFAS (phosphoribosylformylglycinamidine synthase): acts upstream of or within, IMP PMID:27590927 | involved in, IDA PMID:27590927
- GART (phosphoribosylglycinamide formyltransferase, phosphoribosylglycinamide synthetase, phosphoribosylaminoimidazole synthetase): acts upstream of or within, IDA PMID:2183217 | involved in, IDA PMID:2183217; IEA
- ATIC (5-aminoimidazole-4-carboxamide ribonucleotide formyltransferase/IMP cyclohydrolase): acts upstream of or within, IDA PMID:26588576 | involved in, IDA PMID:26588576; IEA

Genes annotated directly: involved in, IEA (4):
IMPDH1 IMPDH2 ADSL PPAT
